Synaptic term: structural constituent of postsynaptic intermediate filament cytoskeleton
Species: Homo sapiens
Database: SynGO expert annotations, shown on human orthologs
Identifier: GO:0099184
Parent terms: under structural constituent of postsynapse

Genes annotated directly (3):
- INA (internexin neuronal intermediate filament protein alpha): (Intact tissue, Genetic transformation, Field recordings) PMID 25869803
- NEFH (neurofilament heavy chain): (Intact tissue, Genetic transformation, Field recordings) PMID 25869803
- NEFL (neurofilament light chain): (Intact tissue, Genetic transformation, Field recordings) PMID 25869803
